Transcription factor: LTF (lactotransferrin)
Species: Homo sapiens
Database: ChEA3 tissue library, lymphatic
Content: genes co-expressed with the factor in samples of this tissue

Co-expressed genes (300):
LILRB5, FPR1, P2RY13, CLEC4E, CSF2RA, CXCR1, RP11-272G22.1, IL17RA, CXCR2, MS4A6A, PADI4, VCAM1, P2RY6, PGLYRP1, CLEC4F, FOLR3, OLFML2A, JAK2, CEACAM4, SLC7A8, CD300LB, DAAM2, SLC38A6, SLC24A4, C10orf105,
CLEC4D, MNDA, AIF1L, DEPTOR, OTUD6A, ZNF429, MEGF9, CLEC7A, GP5, ITLN1, BEST1, LRRC25, SIGLEC12, FAM110B, SLC37A2, GCA, RP11-701H24.9, TXNL4A, CH17-385C13.2, MGAM, ADGRE3, OR8Q1P, GCLC, TLR8, C1QB,
PADI2, CSKMT, LIPA, SCAND3, BTNL8, HCK, LMTK1, TRO, TEX101, SNTG2, OLIG1, MAP2K4, MTO1, FBXW2, TMC5, PROK1, SIGLEC9, UST, ABHD17AP4, IGKV3-15, C19orf48P, PPBP, NDUFS7, RP1-13D10.3, SIRPB2,
RANBP1, IGHV3-22, HES7, IGHV1-18, CD177P1, JDP2, FRAT2, RP11-753B7.2, DCP2, RP11-453O22.1, CD163, SPIC, KCTD19, P2RX6, RP11-460N20.7, NFAM1, RP11-543P15.1, MTND4P22, CTD-2555K7.3, RP11-1134I14.4, RP11-356C4.6, RP11-486O13.3, ICE2P2, RGL1, KRT18P47,
S100A11P1, USP12PY, CMTM5, SLC16A6P1, POM121L8P, KRT18P36, ENPP7P11, PSMD7P1, AC016717.1, NKX2-3, HS6ST1P1, RP13-228J13.8, UBE2V1P2, NPM1P14, FAM178B, MAFB, AC115617.2, HSP90AA4P, SIRPAP1, FBXL13, RP11-355K23B.1, RP11-1305N21.3, SUCLG2P2, RPL23A, NDST4,
FSD2, RNF24, NLRP12, DKC1, BEND3P2, LGMNP1, NKX3-2, HYCC2, IRAK3, RP11-446E9.1, AC004386.4, CYP2D7, DLG2, NUTM2E, SNHG28, TRIM25, RP11-302B13.5, RP11-77K12.1, RP11-172F4.2, CTD-2207O23.10, NOP56, LITAF, RP11-1094M14.1, HNRNPCP3, SEPTIN14,
IGSF6, RP11-34P13.15, IGLC5, ATP5MC2P4, ZFAND6, UBQLN4P1, RGPD4, SLC40A1, CRISP3, C11orf42, BCRP9, CH17-260O16.1, SERBP1P1, TRPM2, SH3GL1P2, PDGFRA, RPS4XP13, SP3P, PHB2, RP11-775J23.2, AC068044.1, APOBEC3A, NOP53, KAZN, IL10RB,
MS4A7, MARK2, EFHD1, TAS2R13, CCR2, CUL3, VNN3P, RABGGTB, RP11-350J20.9, PPP1R42, DZIP1L, PITPNM3, AC005822.1, RP11-417P24.1, OLFM4, AZU1, PIK3AP1, LAMA2, HNRNPKP4, CSF1R, RP1-232L22__B.1, CDC5L, C19orf73, NANOS1, CTD-3035D6.1,
ANKRD36BP1, ME2, TFEC, PEAK3, RP11-56B16.1, SIAE, KCNH5, MYH3, PRDM11, NR2C2, RBMX, CD163L1, FIGN, BMS1P9, FEM1B, FCN1, HRH2, TMCC3, RP11-497H16.7, TPTE2P6, RP5-979D14.1, UNC5A, SECTM1, GDPD2, SCN9A,
CTC1, CDKL4, ANKUB1, RP11-849F2.10, AC073264.6, CTSS, IRS2, PPT1, ING5, ST8SIA4, P2RY2, EGLN1P1, ISM1, SLC7A7, FTH1P3, AKIRIN2, ACP4, SLC34A3, IGHM, KCNJ5, AC108868.3, TLX1, H2BC21, IL6STP1, ACTL10,
AC105339.1, ARHGEF40, FANCD2OS, BCRP2, RP11-174O3.3, SIGLEC11, NCF2, CHUK, MEFV, ADRA1A, CD5L, LLPH, RACK1, RP11-211G3.2, CSF3R, P3H2, RP11-386M24.4, LILRB1, IPO7P1, TMEM107, ATP6V0A1, TREH, KLF15, NANOGNB, CCM2L,
RP11-138A23.1, MTSS1, GLT1D1, TXNDC16, CSNK1A1P1, PCDHGB8P, AC006014.7, CLCN3P1, NDST1, NACC2, AC111200.2, TERB2, TMEM26, FAM227B, IL34, RP5-837I24.1, TAF1D, RPL21, RPL12P11, FCGR3B, FASTKD4, HOXB4, RRAGD, CHST15, SLED1
